Organism: Homo sapiens
Source: Enrichr library Jensen COMPARTMENTS
Set type: proteins located in a subcellular compartment
Resource: http://compartments.jensenlab.org/

Genes (16):
- COX8C (cytochrome c oxidase subunit 8C)
- MT-CO1 (mitochondrially encoded cytochrome c oxidase I)
- COX4I1 (cytochrome c oxidase subunit 4I1)
- COX7B (cytochrome c oxidase subunit 7B)
- COX5B (cytochrome c oxidase subunit 5B)
- COXFA4 (cytochrome c oxidase associated subunit FA4)
- COX7B2 (cytochrome c oxidase subunit 7B2)
- COX5A (cytochrome c oxidase subunit 5A)
- COXFA4L3 (cytochrome c oxidase associated subunit FA4L3)
- COX7C (cytochrome c oxidase subunit 7C)
- COX8A (cytochrome c oxidase subunit 8A)
- COX6A2 (cytochrome c oxidase subunit 6A2)
- COXFA4L2 (cytochrome c oxidase hypoxia associated subunit FA4L2)
- MT-CO3 (mitochondrially encoded cytochrome c oxidase III)
- MT-CO2 (mitochondrially encoded cytochrome c oxidase II)
- COX6A1 (cytochrome c oxidase subunit 6A1)

Gene list: Respiratory chain complex IV
